Sphingosine-1-phosphate lyase 1 (SGPL1)
Therapeutic Target Database, clinical trial target

Gene: SGPL1
Synonyms: hSPL; Sphingosine-1-phosphate aldolase; SPL 1; SP-lyase 1; S1PL; KIAA1252
Class: Carbon-carbon lyase
EC number: EC 4.1.2.27
Function: Elevates stress-induced ceramide production and apoptosis. Required for global lipid homeostasis in liver and cholesterol homeostasis in fibroblasts. Involved in the regulation of pro-inflammatory response and neutrophil trafficking. Modulates neuronal autophagy via phosphoethanolamine production which regulates accumulation of aggregate-prone proteins such as APP. Seems to play a role in establishing neuronal contact sites and axonal maintenance. Cleaves phosphorylated sphingoid bases (PSBs), such as sphingosine-1-phosphate, into fatty aldehydes and phosphoethanolamine.

Drugs by highest clinical status
Phase 2: LX2931 (inhibitor)
Terminated: LX-2932 (inhibitor)
Investigative: PMID24809814C31 (inhibitor)
